# snRNA processing (GO:0016180)

Organism: Homo sapiens
Source: miEAA, GO Annotations indirect mature

microRNAs (196):
hsa-let-7a-5p, hsa-let-7b-5p, hsa-let-7c-5p, hsa-let-7d-5p, hsa-let-7e-5p, hsa-let-7f-5p, hsa-let-7g-5p, hsa-let-7i-5p, hsa-miR-1-3p, hsa-miR-105-5p, hsa-miR-10a-5p, hsa-miR-1203, hsa-miR-1226-3p, hsa-miR-1229-3p, hsa-miR-1249-5p, hsa-miR-1261, hsa-miR-1273h-5p, hsa-miR-1276, hsa-miR-128-3p, hsa-miR-1285-5p, hsa-miR-129-2-3p, hsa-miR-1292-5p, hsa-miR-1301-3p, hsa-miR-132-3p, hsa-miR-134-5p,
hsa-miR-140-3p, hsa-miR-141-5p, hsa-miR-142-3p, hsa-miR-149-3p, hsa-miR-150-5p, hsa-miR-155-5p, hsa-miR-16-5p, hsa-miR-17-5p, hsa-miR-181d-3p, hsa-miR-183-3p, hsa-miR-183-5p, hsa-miR-185-3p, hsa-miR-18a-3p, hsa-miR-18a-5p, hsa-miR-192-3p, hsa-miR-193a-3p, hsa-miR-193b-3p, hsa-miR-197-3p, hsa-miR-20a-5p, hsa-miR-218-5p, hsa-miR-23b-3p, hsa-miR-26a-1-3p, hsa-miR-26a-2-3p, hsa-miR-26a-5p, hsa-miR-26b-5p,
hsa-miR-28-3p, hsa-miR-302c-5p, hsa-miR-30a-5p, hsa-miR-30b-3p, hsa-miR-30c-1-3p, hsa-miR-30c-2-3p, hsa-miR-3118, hsa-miR-3122, hsa-miR-3135b, hsa-miR-3160-3p, hsa-miR-3163, hsa-miR-3179, hsa-miR-3192-5p, hsa-miR-3202, hsa-miR-320a-3p, hsa-miR-324-5p, hsa-miR-331-3p, hsa-miR-340-5p, hsa-miR-342-3p, hsa-miR-34a-5p, hsa-miR-3529-3p, hsa-miR-3612, hsa-miR-3613-3p, hsa-miR-3652, hsa-miR-3660,
hsa-miR-3689a-3p, hsa-miR-3689b-3p, hsa-miR-3689c, hsa-miR-371a-5p, hsa-miR-371b-5p, hsa-miR-372-5p, hsa-miR-373-5p, hsa-miR-377-3p, hsa-miR-377-5p, hsa-miR-3913-5p, hsa-miR-3919, hsa-miR-3922-5p, hsa-miR-3927-3p, hsa-miR-412-3p, hsa-miR-4303, hsa-miR-4317, hsa-miR-4330, hsa-miR-4430, hsa-miR-4438, hsa-miR-4443, hsa-miR-4451, hsa-miR-4452, hsa-miR-4458, hsa-miR-4471, hsa-miR-4487,
hsa-miR-4489, hsa-miR-4492, hsa-miR-4498, hsa-miR-4500, hsa-miR-4501, hsa-miR-4502, hsa-miR-450a-1-3p, hsa-miR-4526, hsa-miR-455-3p, hsa-miR-4662a-5p, hsa-miR-4668-5p, hsa-miR-4670-3p, hsa-miR-4682, hsa-miR-4708-3p, hsa-miR-4715-3p, hsa-miR-4722-3p, hsa-miR-4728-5p, hsa-miR-4747-5p, hsa-miR-4756-3p, hsa-miR-4762-3p, hsa-miR-4762-5p, hsa-miR-4763-5p, hsa-miR-4779, hsa-miR-484, hsa-miR-485-3p,
hsa-miR-487a-3p, hsa-miR-490-5p, hsa-miR-5001-5p, hsa-miR-5004-5p, hsa-miR-5008-5p, hsa-miR-503-5p, hsa-miR-5186, hsa-miR-5196-5p, hsa-miR-539-3p, hsa-miR-544a, hsa-miR-548a-3p, hsa-miR-548ar-3p, hsa-miR-548az-3p, hsa-miR-548e-3p, hsa-miR-548f-3p, hsa-miR-552-5p, hsa-miR-558, hsa-miR-5582-3p, hsa-miR-589-3p, hsa-miR-6069, hsa-miR-6073, hsa-miR-6085, hsa-miR-6086, hsa-miR-615-3p, hsa-miR-616-3p,
hsa-miR-616-5p, hsa-miR-646, hsa-miR-6499-3p, hsa-miR-650, hsa-miR-6513-5p, hsa-miR-6516-5p, hsa-miR-661, hsa-miR-665, hsa-miR-6720-3p, hsa-miR-6727-3p, hsa-miR-6731-3p, hsa-miR-6779-5p, hsa-miR-6780a-5p, hsa-miR-6785-5p, hsa-miR-6788-5p, hsa-miR-6797-5p, hsa-miR-6799-5p, hsa-miR-6801-5p, hsa-miR-6813-5p, hsa-miR-6831-5p, hsa-miR-6832-3p, hsa-miR-6840-3p, hsa-miR-6847-5p, hsa-miR-6883-5p, hsa-miR-7106-5p,
hsa-miR-7151-3p, hsa-miR-7153-3p, hsa-miR-7154-3p, hsa-miR-744-5p, hsa-miR-762, hsa-miR-765, hsa-miR-769-3p, hsa-miR-769-5p, hsa-miR-7853-5p, hsa-miR-8059, hsa-miR-8070, hsa-miR-874-5p, hsa-miR-877-5p, hsa-miR-887-5p, hsa-miR-888-3p, hsa-miR-92a-3p, hsa-miR-93-3p, hsa-miR-93-5p, hsa-miR-95-5p, hsa-miR-9500, hsa-miR-98-5p
